Organism: Homo sapiens
Source: CellMarker 2.0
Tissue: Pancreas
Condition: normal

Marker genes (3):
- THY1 (Thy-1 cell surface antigen): single-cell sequencing (PMID 28965763)
- DCN (decorin): experiment (PMID 34035279)
- VIM (vimentin): experiment (PMID 34035279)

Cell type: Mesenchymal cell, Pancreas
Cell Ontology: CL:0008019
Papers: Single-Cell Analysis of Human Pancreas Reveals Transcriptional Signatures of Aging and Somatic Mutation Patterns. Cell 2017 (PMID 28965763) | A 3D system to model human pancreas development and its reference single-cell transcriptome atlas identify signaling pathways required for progenitor expansion. Nature communications 2021 (PMID 34035279)
